Organism: Drosophila melanogaster
Source: FlyEnrichr library GO Biological Process GeneRIF Predicted zscore
Set type: genes predicted for the term from their co-expression with genes already linked to it

Genes (15):
Akap200, ball, BubR1, Cap-D2, cos, Cul4, emb, Ge-1, hyx, Iswi, Klp61F, ncd, Nup154, scra, Vang

Gene list: mitotic cytokinesis (GO:0000281)
